negative regulation of dopamine receptor signaling pathway
Danio rerio, Gene Ontology annotations

Any process that stops, prevents, or reduces the frequency, rate or extent of dopamine receptor protein signaling pathway activity. A dopamine receptor signaling pathway is the series of molecular signals generated as a consequence of a dopamine receptor binding to one of its physiological ligands.

Identifier: GO:0060160
Synonyms: negative regulation of dopamine receptor signalling pathway
Parent terms: is a negative regulation of G protein-coupled receptor signaling pathway; is a regulation of dopamine receptor signaling pathway
Regulates: negatively regulates G protein-coupled dopamine receptor signaling pathway
Aspect: biological process
Evidence codes: ISS sequence or structural similarity

Genes annotated directly (1):
- prkcbb (protein kinase C, beta b): involved in, ISS
